cellular response to glucose starvation
Aspergillus nidulans FGSC A4, Gene Ontology annotations

Any process that results in a change in state or activity of a cell (in terms of movement, secretion, enzyme production, gene expression, etc.) as a result of deprivation of glucose.

Identifier: GO:0042149
Parent terms: is a cellular response to starvation
Aspect: biological process
Evidence codes: IBA biological aspect of ancestor; IEA electronic annotation

Genes annotated directly (4):
- ANIA_05708 (uncharacterized protein): involved in, IBA
- snf4 (AMP-activated serine/threonine-protein kinase regulatory subunit SNF4): involved in, IBA
- LSM4: involved in, IEA
- ANIA_05728 (protein stk22): involved in, IBA
